Organism: Homo sapiens
Source: miEAA, miRTarBase mature

microRNAs (4):
- hsa-miR-186-5p
- hsa-miR-218-5p
- hsa-miR-93-3p
- hsa-miR-149-5p

microRNA set: EEF1D
